Psub1
Caenorhabditis elegans, WormBase anatomy annotations

embryonic founder cell

Identifier: WBbt:0006874
Parent terms: is a germline blastomere

Genes expressed here (51):
- neg-1 (Negative Effect on Gut development): WBPaper00046960
- ftt-2 (14-3-3 domain-containing protein;14-3-3-like protein 2): WBPaper00002793
- spn-4 (RRM domain-containing protein): WBPaper00005822
- mip-1 (HTH OST-type domain-containing protein): WBPaper00061596
- inx-3 (Innexin-3): WBPaper00005835
- tres-1 (Treslin STD domain-containing protein): WBPaper00060777
- apx-1 (Anterior pharynx in excess protein 1;Delta-like protein;EGF-like domain-containing protein): WBPaper00002479
- chs-1 (Chitin synthase chs-1): WBPaper00046691 | enriched, WBPaper00046691
- unc-59 (Septin): WBPaper00058988
- oma-1 (CCCH-type zinc finger protein oma-1): WBPaper00005930
- pal-1 (Homeobox protein pal-1): WBPaper00002573
- par-3 (PDZ domain-containing protein;Partitioning defective protein 3): WBPaper00005115; WBPaper00002346
- hlh-2 (Helix-loop-helix protein hlh-2): WBPaper00002826
- znfx-1 (NFX1-type zinc finger-containing protein 1 homolog): WBPaper00054525
- dnc-1 (Dynactin subunit 1;Dynein associated protein domain-containing protein): WBPaper00003225
- bpl-1 (BPL/LPL catalytic domain-containing protein): WBPaper00046691 | enriched, WBPaper00046691
- par-1 (Serine/threonine-protein kinase par-1): WBPaper00002189
- par-6 (Partitioning defective protein 6): WBPaper00005115; WBPaper00003385
- mip-2 (HTH OST-type domain-containing protein): WBPaper00061596
- plp-1 (Transcriptional activator plp-1): WBPaper00032400
- gfat-1 (glutamine--fructose-6-phosphate transaminase (isomerizing)): enriched, WBPaper00041506; WBPaper00046691
- sun-1 (Sun domain-containing protein 1): WBPaper00006526
- mex-3 (Growth-regulating factor;K Homology domain-containing protein): WBPaper00002572; WBPaper00002922
- scc-1 (Sister chromatid cohesion protein 1): WBPaper00005937
- pos-1 (RNA-binding protein pos-1): WBPaper00003382
- hcp-1 (HoloCentric chromosome binding Protein): WBPaper00003772
- T23B12.6 (BTB domain-containing protein): enriched, WBPaper00041506; WBPaper00046691
- mes-3 (Polycomb protein mes-3): WBPaper00005019
- pie-1 (Pharynx and intestine in excess protein 1): WBPaper00002527; WBPaper00003175; WBPaper00004304
- skn-1 (BZIP domain-containing protein;Protein skinhead-1): WBPaper00001785
- klp-16 (Kinesin motor domain-containing protein): WBPaper00003965
- gpa-16 (Guanine nucleotide-binding protein alpha-16 subunit): WBPaper00005822
- ooc-5 (Torsin-like protein): WBPaper00005005
- par-2 (RING-type domain-containing protein): WBPaper00002581; WBPaper00005115
- wrm-1 (Armadillo repeat-containing protein wrm-1): WBPaper00026736
- oma-2 (CCCH-type zinc finger protein oma-2): WBPaper00005930
- rec-1 (uncharacterized protein): enriched, WBPaper00041506
- mex-1 (C3H1-type domain-containing protein): WBPaper00002661
- pgl-3 (Guanyl-specific ribonuclease pgl-3): WBPaper00046691 | enriched, WBPaper00046691
- wago-4 (Argonaute protein wago-4): WBPaper00054525; WBPaper00054570
- gld-1 (Female germline-specific tumor suppressor gld-1): WBPaper00002610
- gpd-2 (Glyceraldehyde-3-phosphate dehydrogenase 2): WBPaper00046691
- sld-2 (Ribosome biogenesis protein NOP53): WBPaper00060777
- cyb-3 (G2/mitotic-specific cyclin-B3): WBPaper00050960
- mrg-1 (Mortality factor related protein 1): WBPaper00028985
- nhr-2 (Nuclear hormone receptor family member nhr-2): WBPaper00002779
- pyc-1 (Pyruvate carboxylase 1;Pyruvate carboxylase subunit B): enriched, WBPaper00041506; WBPaper00046691
- set-3 (SET domain-containing protein 3): WBPaper00046691
- B0495.7 (Putative endoplasmic reticulum metallopeptidase 1-A): WBPaper00046691
- nos-3 (Nanos-type domain-containing protein): WBPaper00003692
- heri-1 (Chromo domain-containing protein): WBPaper00055642

Genes expressed here: enriched, WBPaper00046691 (194):
acdh-13, acl-2, acs-4, acs-7, arx-6, atf-7, B0001.2, B0272.4, bcf-1, btb-19, C07D8.6, C25D7.10, C30F12.3, C48B4.6, C53C7.5, cab-1, CC8.2, cdkr-3, cest-12, clk-2, clu-1, cogc-2, copg-1, cosa-1, cpar-1,
cpg-2, cpg-3, cpn-1, cutl-3, cyp-31A2, cyp-31A3, D2023.6, daf-22, daf-31, dgtr-1, dhs-18, dhs-20, dhs-28, egg-1, egg-2, egl-21, F09E5.3, F12A10.8, F23A7.8, F25G6.8, F26A10.2, F32A5.4, F36F2.2, F40B5.2, F42C5.9,
F49E2.5, F54D5.2, F54E12.2, fau-1, fbf-2, flp-12, flp-22, gfat-2, gpdh-3, grif-1, gsk-3, haf-2, him-14, hip-1, hpo-27, hpo-9, hsp-60, ipgm-1, jtr-1, K05C4.2, K08D12.3, K08F4.3, K11H3.4, lbp-9, ldp-1,
lep-5, let-630, lips-15, M01E11.1, M60.4, madf-8, mdh-1, mlc-2, mob-3, mppa-1, msa-1, mtx-1, ndk-1, nduv-3, nep-2, nhr-114, nlp-12, nlp-20, nlp-21, nlp-49, nmt-1, nol-6, nrsn-1, nssp-15, nssp-64,
nstp-4, nuaf-6, oac-39, oxi-1, perm-1, pfn-1, pgal-1, pgm-1, plk-3, pmp-4, pod-2, pph-4.1, ppw-2, prx-13, puf-3, pygl-1, R05F9.9, R10H10.7, rab-1, rab-5, rab-8, rexd-1, rme-1, rme-2, romo-1,
rpl-10L, rpl-14, rpl-27A, rpl-28, rpl-31, rpl-32, rplp-1, rplp-2.1, rps-12, rps-13, rps-14, rps-15A, rps-16, rps-23, rps-4, rps-6, rps-8, rps-9, rpt-6, rskn-1, rtcb-1, sacm-1L, sar-1, sbt-1, sec-61.B,
sek-1, skat-1, smgl-1, snt-4, sox-4, spdl-1, spsb-2, sqv-1, sqv-2, sqv-4, sqv-8, strl-1, T02E9.5, T04A8.7, T12G3.4, T14B4.1, T20B12.3, T21H3.1, T24D1.3, T24H10.1, tald-1, tbcd-1, tdc-1, tdo-2, tin-13,
ubc-12, ucr-11, ufc-1, unc-60, vars-1, vha-7, vps-33.2, W05F2.3, W05H9.4, W06F12.2, W08F4.3, Y119D3B.21, Y39B6A.42, Y39E4B.5, Y53C12B.1, Y54F10AL.1, Y82E9BR.14, yop-1, zig-7
